# Unverricht-Lundborg Syndrome

Organism: Homo sapiens
Source: Enrichr library DisGeNET
Set type: genes associated with a disease
Resource: https://www.disgenet.org

Genes (31):
- ARSA (arylsulfatase A)
- ASAH1 (N-acylsphingosine amidohydrolase 1)
- CARS2 (cysteinyl-tRNA synthetase 2, mitochondrial)
- CHRNA4 (cholinergic receptor nicotinic alpha 4 subunit)
- COL6A2 (collagen type VI alpha 2 chain)
- CSTB (cystatin B)
- CTSB (cathepsin B)
- GOSR2 (golgi SNAP receptor complex member 2)
- ITGB2 (integrin subunit beta 2)
- KCNA3 (potassium voltage-gated channel subfamily A member 3)
- KCNC1 (potassium voltage-gated channel subfamily C member 1)
- KCNQ2 (potassium voltage-gated channel subfamily Q member 2)
- KCNQ3 (potassium voltage-gated channel subfamily Q member 3)
- KCTD7 (potassium channel tetramerization domain containing 7)
- LMNA (lamin A/C)
- LMNB2 (lamin B2)
- LTBR (lymphotoxin beta receptor)
- NEU1 (neuraminidase 1)
- PFKL (phosphofructokinase, liver type)
- PRICKLE1 (prickle planar cell polarity protein 1)
- PRNP (prion protein (Kanno blood group))
- SACS (sacsin molecular chaperone)
- SCARB2 (scavenger receptor class B member 2)
- SERPINA13P (serpin family A member 13, pseudogene)
- SERPINI1 (serpin family I member 1)
- SMUG1 (single-strand-selective monofunctional uracil-DNA glycosylase 1)
- SNAP25 (synaptosome associated protein 25)
- TBC1D24 (TBC1 domain family member 24)
- TFF1 (trefoil factor 1)
- TMPRSS3 (transmembrane serine protease 3)
- TRAPPC10 (trafficking protein particle complex subunit 10)
